Gene set: bik
Organism: Homo sapiens
Source: Harmonizome dataset GeneRIF Biological Term Annotations
Set type: biological term
Association: gene-biological term associations from literature-supported statements describing functions of genes
Measurement: association by literature curation
BCL2-interacting killer (apoptosis-inducing). The protein encoded by this gene shares a critical BH3 domain with other death-promoting proteins, such as BID, BAK, BAD and BAX, that is required for its pro-apoptotic activity, and for interaction with anti-apoptotic members of the BCL2 family, and viral survival-promoting proteins. Since the activity of this protein is suppressed in the presence of survival-promoting proteins, it is suggested as a likely target for anti-apoptotic proteins. [provided by RefSeq, Sep 2011] (NCBI Entrez Gene Database, 638)

Genes (18):
TP53, MAPK1, LIG1, TUT1, CTBP2, MAPK3, TP73, DNM1L, TGFB1, XRCC6, BCL2L11, BCL2, CASP12, BIK, MGST1, TNFSF10, SRC, HSPA5
